ZSCAN31 (zinc finger and SCAN domain containing 31)
Homo sapiens, ChIP-Atlas target genes

Method: ChIP-seq peaks within 1 kb of the transcription start site, averaged over public experiments; at most 1,000 genes are listed

Genes ranked by mean peak score (1000):
NPAS4, IQSEC3, XKR7, NDUFAB1, ETV6, AP3B1, MTRNR2L2, CELSR3, RAB37, HTR5A, HEBP1, CPLX2, L1CAM, BARHL1, GLRA1, RANBP3, MTRNR2L8, ZSCAN31, CHGB, FOXN2, RUSF1, NTSR2, SNAP25, SCRT1, GDAP1L1,
SRRM3, RABGGTA, LEMD3, LHFPL5, SLC7A6OS, PRMT7, SCRT2, HES3, DCP1A, IRF9, MED23, ABCC6, KDM3A, PTPRS, MRPL44, VGF, MRPL3, STX16, RSPH3, DTD2, KCNK12, EPHA10, TINF2, KATNA1, UBE2Q1,
RBM28, SCFD1, ANKRD36C, MOB4, PMS2, CDIP1, AIMP2, CHRNB2, ATIC, SPOP, TIGD1, EIF4E2, CCDC92B, RBM45, HBQ1, H4C12, ANKAR, WDR36, LRRC37A3, KANSL3, PET117, KAT14, HEATR5A, MARCHF7, PTPRN,
ATAD2B, DCAF10, E2F6, WDR35, STAT3, GRM1, INTS12, GSTCD, EFCAB13, PCNA, SLC25A21, NFAT5, HDAC2, SLC12A5, SLC25A10, SCNN1G, STX18, ANAPC11, ALYREF, HEMK2, NME1-NME2, NME1, ANKRD36, TEFM, POLR3E,
IPO4, GORASP2, PLEKHM3, DDX1, KDM1A, FAM177A1, DYNLT2, FITM2, ERMARD, PRKDC, PMVK, MCM4, HECTD1, RPS7, MTF2, HPCA, EPB41L5, SLC39A3, SLC45A4, CCDC107, MTIF2, GTF2H2C, HMGA1, PEX3, ADAT2,
PRMT5, POLR2C, GOT2, VTA1, NMBR, DNAJC6, TRMT61B, ZNF23, FANCL, EBAG9, UNC80, CHRM4, RFC1, GTF2H2, NBPF1, METTL9, MAPK8IP2, UGCG, TATDN3, NSL1, NRL, DCAF11, NOP14, GRK4, UGGT1,
PSMF1, GPCPD1, EDEM2, COPS8, AATF, RNF130, SNX17, POLR2J3, EIF2B4, CCNL1, LAMP1, MFF, SEZ6, NEURL2, CTSA, HDAC4, GINS3, GTF2H2C_2, SF3B6, NSFL1C, NOC3L, FAM228B, RAB5IF, SLC25A13, FAM227B,
DTWD1, IKZF3, CDK5RAP1, NUF2, DHX8, ABCA3, TMEM181, RMDN2, FAM133B, CCNC, ROMO1, NFS1, LTV1, XPO5, POLH, SRP68, EIF4A3, DDX18, ZNF337, PSMD3, FZD5, GGA2, GDI2, UBFD1, EARS2,
GTF3C3, PCOTH, MIPEP, VWC2L, TACO1, CCDC88A, POLE4, EEF2K, AHI1, HAAO, ANK1, OGDHL, LOC112694756, SNRPB, SEC14L1, TRIP4, STAT1, MMP24, NPPB, NHLRC1, COPS7B, PGRMC2, TBC1D13, STK25, RNASEH1,
SNRPB2, MRPL19, GCFC2, CTNNB1, PUM2, LRRC59, MDP1, ARL6IP1, ZNF473, VRK3, TMX4, KCTD18, CPPED1, BICDL1, STMN3, CMTR2, TMEM106B, SRSF2, NCOA5, MFSD11, DYNC2I1, MRPL38, DRG2, WDFY1, NABP1,
DSTYK, TPH2, SLC35A3, NDUFAF5, ESF1, LATS1, VRK2, TUBGCP3, MIPOL1, DHX40, BRMS1L, TMEM101, RPS15, RBSN, DPY19L4, UTP11, TAB1, RPL27, SST, RABL2B, RBM12, ODC1, CPNE1, CNTRL, CDCA7,
CAB39, C5, SNRPD1, EXOSC6, RETSAT, H4C15, H4C14, RRN3, TSLIG3B, TM9SF1, G2E3, ENO1, MIA2, COQ9, CIAPIN1, PSMD9, NCOA3, HPD, OPA1, NDUFS3, KBTBD4, CERS6, NOL7, ATRN, TMEM222,
RALGAPA1, NDUFAF6, PIK3R3, NET1, CFL2, ZCCHC3, USPL1, TMEM14B, HMGB1, AGPS, TMA16, SCAND1, GTF3A, CENPA, ZNF843, PPP1R12C, PPA2, NUP54, FLOT1, CRLS1, TSEN15, TMEM242, RPL5, METTL5, SCAMP1,
NDUFS7, FEM1C, TRIM44, RSAD1, SF3A3, PIGF, CRIPT, ZC3H6, SLBP, MLYCD, CWC25, PCMTD2, ESCO1, SEC24A, EAPP, HDDC2, GINS1, RANBP2, MYH7B, GSS, SPTSSA, FMNL3, GOPC, CNPY3, SEC23A,
XRN2, SCGN, RRP9, PARP3, USP4, USP30, USP10, RBM18, MRRF, COMMD2, NUBP1, IFT38, TOB1, RAD54L2, PPP1CB, NOB1, NDUFA10, EIF2D, ATR, RPL37A, H4C11, ZSCAN30, SEH1L, FBXW2, FAM47E-STBD1,
FAM47E, PPP4R3B, XYLB, HEBP2, PIKFYVE, CPQ, SGTA, PAQR4, NDUFAF1, CDPF1, GMCL1, UNC50, COA5, ATP5MC2, MPHOSPH10, MCEE, NUS1, MRPL40, HIRA, CALCOCO2, TNFRSF21, VPS4A, NT5C, LRP2BP, HMGN3,
HM13, DHDDS, ANKRD37, EPS8, CDC73, USP37, CNOT9, USP14, ZNF783, DUS1L, ARL2BP, WDR74, TOMM5, TMEM169, PECR, NOL11, CLTB, EPM2A, POLR1H, NAA20, MARCHF4, AP3S2, NSUN5, NFATC4, AAR2,
TMEM230, ZNF341, LDAH, CASC3, SLC25A51, PRKRA, PJVK, HIBCH, WASHC2C, TRIM26, SMARCD2, RWDD1, RDH14, PSME3, IL1RAP, FERMT1, CITED2, PCNX4, FGFBP3, CLCN7, RRP1B, RMND1, MRPL53, HSF2BP, DCPH1,
PMS1, PDIA3, ORMDL1, COCH, TP53I3, DUS2, DDX28, CRH, PCK2, AIP, RIF1, PDE1C, PCYOX1, HERPUD1, CSTF1, AURKA, ZNF589, ZC3H15, VPS29, FASTKD4, RPTOR, RAD9B, ETNK1, COMMD1, CCT4,
ZNF425, ZNF398, TOB2, SMG8, MRPS18C, HELQ, DHRS4L2, NT5DC1, MRPS35, DR1, SSBP1, LONP2, ABCC11, YTHDF1, PPP4R3A, ANKRD36B, STK4, ZBTB35, SLC30A6, LUC7L, LNPEP, SLC35F5, SAR1B, NFE2L2, ERCC5,
PGBD5, PCBD2, IDH3B, DNAJC11, RPS29, LRP6, GDF5, ERN1, CEP295, CEP250, PTDSS1, PKP4, MTERF3, UCKL1, G6PC3, TEX14, SVOP, RAD51C, SLC44A1, RBL1, PGAM5, MRS2, TARS3, CSRNP2, TBCD,
MAT2A, FILIP1L, TRIM67, THUMPD1, MRPL58, CTR9, SCAND3, MRPS23, TCAIM, SMPD3, PRPF6, OVCA2, LDHA, BAIAP2, ATP10D, ZNF501, ZNF391, SGF29, EIF2AK1, MRPS5, GID8, DIDO1, C6orf89, WFDC3, TSFM,
HSPE1-MOB4, HSPE1, HSPD1, SLX9, EIF3CL, EIF3C, DNTTIP1, NXF1, MRTFB, IPO13, CPE, SRP54, PALB2, DCTN5, ARIH1, AHCY, SLCO4C1, SAYSD1, CKLF-CMTM1, CKLF, CAMLG, TEX10, TCFL5, SF3A2, RIOK1,
PLOD1, PLEKHJ1, CNPPD1, CAGE1, SPRYD4, SECISBP2L, SARAF, MC1R, ALKBH2, SURF6, GCA, TRPC4AP, RPL31, METTL21A, R3HCC1, CZIB, CILK1, THOC3, ZBTB45, TXNDC9, FASTKD1, EIF5B, AARS2, UBR4, SCAPER,
OXA1L, CYP27A1, CFAP69, INTS5, ALG1, NME6, HIGD2B, BBS4, SAXO1, RRAGA, PHF3, DDX46, ADAM22, GEMIN2, EVI5, CHGA, ACIN1, PARP2, NAGK, GEMIN7, DIP2B, CCDC83, AP5S1, ACYP2, ZSCAN26,
WDR11, SEC62, MPHOSPH6, USP40, RNF146, PYURF, PIGY, HERC3, ATG16L1, ZGPAT, SSNA1, ARFRP1, ANAPC2, STAU1, GCLC, DDX27, CYB5R4, EEA1, DYNLT1, DHRS4L1, CCDC138, WTAP, TRDMT1, TOMM22, TIGD6,
SOD2, PDE11A, P4HA1, HS1BP3, HMGXB3, FOXRED2, C6orf136, PDRG1, F7, RAD54B, ZFAND5, TMC7, SAAL1, MAP1LC3B, FBXO31, RBBP9, PHF1, ZFYVE27, PRICKLE4, MRPL16, MITD1, FRS3, STAM2, MEMO1, ZNG1A,
ZSWIM7, VARS2, USP42, TTC19, THOC1, NID1, VSNL1, RPL10A, MTHFD1L, PARK7, HINT3, FAAH, PNPO, NOLC1, MTX2, MRPS2, HS3ST2, H1-2, COPS6, PIERCE1, BPTF, ABCA5, PARL, MRPL39, RNF141,
FRG1, DDHD2, AGMAT, TOMM34, MRPL17, INTS2, FN1, ZNF3, SRSF1, SMAD5, MAPK8IP3, ZSCAN25, USP31, BRF2, WASHC4, SLX1B, SLX1A, RTF2, NOP9, DHRS1, BOLA2B, BOLA2, UBE2D3, TECR, NUP153,
NR1D1, DNAJB1, CISD2, BCL2L11, ALG10, ZNF721, UCHL5, RO60, PIGG, HMGN4, CLN5, SRXN1, RRP1, PPP1R3C, DPY30, DDX19B, CSNK2A1, API5, VPS72, UTS2B, TRMO, TAF1B, SPNS1, RPL12, REPS1,
NEU4, LRSAM1, LEMD2, FUT8, CYP20A1, CCDC50, ARFGAP3, UBOX5, THNSL1, TCF12, PEDS1-UBE2V1, PEDS1, FASTKD5, CLEC16A, CCPG1, AKAP19, PIERCE2, TTLL4, STEAP2, PTP4A2, KPNA5, KDM8, KCNH1, GMDS, EXD2,
CRBN, ARL5A, ZNF286A, WDSUB1, TTC4, NFKBIA, MNAT1, GFPT1, CDK5RAP3, C10orf88, STEAP1, SACK1D, DENND6A, ANKRD18A, TM7SF3, TDP2, OSBPL8, LAMTOR5, CRB1, ADAM17, ACOT13, PTGES3, LTBR, H3-3B, CHD8,
CIMIP6, C1QBP, ADGRG6, THTPA, RNF227, POR, PLD6, NIP7, NCBP3, FAN1, DHRS4, COG8, C5orf24, ALCAM, VPS16, SNRPG, PPP1R3E, PCED1A, MCOLN1, DHRS13, ABHD12, ZNF84, ZKSCAN2, OSTM1, LCLAT1,
DEF6, BIRC2, ZNF770, VARS1, VAMP5, VMA12, SPAG4, SATB2, POLDIP2, IL4R, DNAJC25-GNG10, DNAJC25, ZCCHC4, SNF8, SDR39U1, RPL37, REXO5, RAD50, ERI2, COX16, CIAO2B, CES2, C2CD2, ACTR5, ACSL3,
TFRC, SGO2, MAGEF1, L3HYPDH, KHK, JKAMP, EXO5, DCPS, CSNK1D, BNIP1, ZNF786, NAT10, MRPL45, HMGCR, DBI, COPS7A, C2orf76, B3GAT2, TTC7A, TMX3, PNPT1, MCM6, MCFD2, HNRNPLL, HEXA,
DNAH14, CPNE4, CCDC102B, C1orf115, TTPAL, SDCBP, PTK6, FOXJ3, DTWD2, CCDC43, CACYBP, BCL7B, WDR33, VPS25, VDAC3, VCPKMT, PRKN, POLDIP3, PACRG, NDUFA6, MXD1, KAT5, C15orf40, TBC1D19, SRPRB,
PSMG4, NPRL2, FBXO33, CYB561D2, C1orf53, ATP7B, ALG11, SLC39A13, AMZ2, AGK, TRIM33, TEX261, PBLD, HNRNPH3, FAF1, ASNSD1, ASDURF, SNAI1, RBCK1, RARS1, FBXO30, EMC9, CENPS-CORT, CENPS, ANKEF1,
ABCB6, ZNF212, STXBP6, SGK1, MRPL21, MAZ, IGHMBP2, ZKSCAN8, WDR45B, PPM1D, MRPS31, ARPP19, ZFP1, SFT2D2, RIOK2, RALGAPA2, RABGEF1, MAP2K2, C18orf21, AJUBA, PSMD12, PPIL4, NAE1, ITGAV, SRSF7,
MANBAL, FAM162A, MIX23, TTI1, SNX5, SLC39A11, RPRD1B, MGME1, GSTA4, UCHL3, NUP107, KCTD7, GEMIN5, COMMD6, XTBD1, SETD6, RAD52, NFU1, EDC4, SLC25A36, NRSN1, NECAP2, GARS1, BMS1, UBA52,
TOR1AIP1, RTTN, PPM1G, PHOSPHO2, KCTD5, ITPRID2, GTF2H5, ERCC6L2, CUL7, CFAP210, ZNFX1, UTP3, KLF11, H4C3, FUS, DDIT4, ATP5F1E, ITGB3BP, EFCAB7, COG7, ZNF184, YBEY, TMEM248, MCM3AP, ING5
